Pteropus pumilus: curated Gene Ontology annotations
Source: UniProt-GOA
Evidence codes: ISS sequence or structural similarity

NADH dehydrogenase (ubiquinone) activity (molecular function, GO:0008137)
- MT-ND2 (NADH-ubiquinone oxidoreductase chain 2): enables, ISS

mitochondrial electron transport, NADH to ubiquinone (biological process, GO:0006120)
- MT-ND2: involved in, ISS

mitochondrial respiratory chain complex I assembly (biological process, GO:0032981)
- MT-ND2: involved in, ISS

mitochondrial inner membrane (cellular component, GO:0005743)
- MT-ND2: located in, ISS
- MT-CYB (Cytochrome b): located in, ISS
